# NONHSAG036921

Organism: Homo sapiens
Source: miEAA, NPInter mature

microRNAs (57):
hsa-miR-211-3p, hsa-miR-185-3p, hsa-miR-300, hsa-miR-4306, hsa-miR-499a-3p, hsa-miR-382-5p, hsa-miR-362-5p, hsa-miR-543, hsa-miR-381-3p, hsa-miR-6504-3p, hsa-miR-3064-3p, hsa-miR-376b-3p, hsa-miR-139-3p, hsa-miR-299-3p, hsa-miR-92a-1-5p, hsa-miR-1197, hsa-miR-181b-3p, hsa-miR-372-3p, hsa-miR-200b-5p, hsa-miR-200c-3p, hsa-miR-100-5p, hsa-miR-379-3p, hsa-miR-520f-3p, hsa-miR-363-5p, hsa-miR-92b-3p,
hsa-miR-4262, hsa-miR-214-5p, hsa-miR-4782-5p, hsa-miR-328-3p, hsa-miR-149-3p, hsa-miR-152-3p, hsa-miR-376a-3p, hsa-miR-25-3p, hsa-miR-208b-3p, hsa-miR-1306-3p, hsa-miR-361-3p, hsa-miR-433-3p, hsa-miR-3529-5p, hsa-miR-4644, hsa-miR-331-3p, hsa-miR-3681-3p, hsa-miR-155-3p, hsa-miR-493-5p, hsa-miR-494-3p, hsa-miR-205-5p, hsa-miR-221-3p, hsa-miR-216a-3p, hsa-miR-367-3p, hsa-miR-208a-3p, hsa-miR-129-2-3p,
hsa-miR-370-3p, hsa-miR-223-3p, hsa-miR-429, hsa-miR-135b-5p, hsa-miR-129-5p, hsa-miR-323a-3p, hsa-miR-196b-3p
